# ironsulfur

Organism: Homo sapiens
Source: Harmonizome dataset GeneRIF Biological Term Annotations
Set type: biological term
Association: gene-biological term associations from literature-supported statements describing functions of genes
Measurement: association by literature curation

Genes (25):
- NFU1 (NFU1 iron-sulfur cluster scaffold)
- BOLA3 (bolA family member 3)
- GZMA (granzyme A)
- MMS19 (MMS19 cytosolic iron-sulfur assembly component)
- FXN (frataxin)
- IBA57 (iron-sulfur cluster assembly factor IBA57)
- RSAD2 (radical S-adenosyl methionine domain containing 2)
- RPS3 (ribosomal protein S3)
- GLRX2 (glutaredoxin 2)
- CISD1 (CDGSH iron sulfur domain 1)
- SLC25A39 (solute carrier family 25 member 39)
- MOCS1 (molybdenum cofactor synthesis 1)
- FDXR (ferredoxin reductase)
- FDX1 (ferredoxin 1)
- SLC25A5 (solute carrier family 25 member 5)
- CIAO3 (cytosolic iron-sulfur assembly component 3)
- SDHB (succinate dehydrogenase complex iron sulfur subunit B)
- BCS1L (BCS1 ubiquinol-cytochrome c reductase complex chaperone)
- MIR210 (microRNA 210)
- CIAO2B (cytosolic iron-sulfur assembly component 2B)
- PTHLH (parathyroid hormone like hormone)
- ISCU (iron-sulfur cluster assembly enzyme)
- NFS1 (NFS1 cysteine desulfurase)
- PRIM2 (DNA primase subunit 2)
- ISCA1 (iron-sulfur cluster assembly 1)
